# AT2G17410 binding targets

Organism: Arabidopsis thaliana
Source: Plant Cistrome DAP-seq (O'Malley et al. 2016)
Assay: DAP-seq on native, methylated leaf genomic DNA
Peaks: 523
Target rule: peak summit from 1,000 bp upstream to 200 bp downstream of the gene start

Genes with a peak near their start (231):
ABCG32, ACR9, ACT9, AGK2, AGP1, ASA2, ASP4, AT1G03280, AT1G04800, AT1G04810, AT1G06440, AT1G06450, AT1G09812, AT1G11185, AT1G13607, AT1G17744, AT1G19460, AT1G20240, AT1G20250, AT1G21160, AT1G23037, AT1G24010, AT1G24310, AT1G26680, AT1G30820,
AT1G34770, AT1G42980, AT1G45332, AT1G45403, AT1G47389, AT1G49960, AT1G52130, AT1G53025, AT1G54400, AT1G54445, AT1G56680, AT1G56690, AT1G57565, AT1G61667, AT1G61890, AT1G62190, AT1G65210, AT1G73200, AT1G74990, AT1G77940, AT1G78400, AT1G79130, AT2G01023, AT2G02970, AT2G04840,
AT2G05220, AT2G05310, AT2G10931, AT2G13665, AT2G14846, AT2G16250, AT2G16900, AT2G19290, AT2G20010, AT2G24330, AT2G25190, AT2G26730, AT2G27390, AT2G28010, AT2G30615, AT2G32030, AT2G32340, AT2G33051, AT2G37420, AT2G42080, AT2G46040, AT2G46050, AT2G46930, AT3G02290, AT3G03580,
AT3G03828, AT3G04850, AT3G04854, AT3G06240, AT3G07820, AT3G09060, AT3G12410, AT3G19895, AT3G21100, AT3G21690, AT3G24530, AT3G25260, AT3G26800, AT3G30320, AT3G41761, AT3G41979, AT3G42140, AT3G45090, AT3G45690, AT3G55573, AT3G55580, AT3G58670, AT3G59240, AT3G60990, AT3G62430,
AT4G00755, AT4G03940, AT4G04077, AT4G08260, AT4G11000, AT4G13360, AT4G15040, AT4G16146, AT4G19750, AT4G23860, AT4G24630, AT4G26650, AT4G30910, AT4G32295, AT4G32610, AT4G33740, AT4G38090, AT4G38092, AT4G39190, AT5G03850, AT5G10340, AT5G13560, AT5G16140, AT5G18610, AT5G19070,
AT5G19350, AT5G24210, AT5G24390, AT5G24430, AT5G25020, AT5G25270, AT5G26050, AT5G26150, AT5G26840, AT5G28960, AT5G35605, AT5G36240, AT5G36260, AT5G37740, AT5G40981, AT5G44860, AT5G45020, AT5G49710, AT5G50840, AT5G53500, AT5G65440, AtHB23, ATPI4K ALPHA, AUF2, BAM7,
BRCC36A, BST1, CER4, CIA2, CMT1, CRF11, CRS1, CYCD3;3, CYP71B2, CYP81D11, CYP96A5, DCP2, EIF2 BETA, EMB2745, ENODL1, ERF4, ET2, FH8, FLA21, FUS12, FUS9, G4, GATL7, GONST1, GRF11,
GRF8, HA1, HB-3, HCF101, HGL1, Hop1, ICK3, IGMT2, ILL6, ING2, IRX14, KAN, KRP2, LACS4, LAZ5, LHCB3, LSP1, MBF1B, MEE11, MKK9, mMDH1, MO1, MTK, mtLPD1, MUB6,
MYB89, NAC070, NHD2, ORP1C, OST1, OTP85, OTS2, PAB3, PGLCT, PGN, PP5.2, PPOX, PSBQ-2, PSBR, PUM15, RBP45A, ROPGEF4, SAC8, SBT4.12, SEH, SK14, SMG7, TH1, TOC64-V, TOP1BETA,
TRB1, TSL, UGT84B2, VAB3, VIM2, XGD1

Family: ARID
Product: ARID/BRIGHT DNA-binding domain-containing protein
GEO sample: GSM1925142
